microRNA set: Androgenetic Alopecia
Species: Homo sapiens
Database: miEAA, HMDD precursor

microRNAs (2):
- hsa-mir-125a
- hsa-mir-485
